Organism: Mus musculus
Source: miEAA, miRTarBase mature

microRNAs (3):
mmu-let-7b-5p, mmu-miR-17-5p, mmu-miR-301b-3p

microRNA set: Rab11fip4
